Relations of Homo sapiens MYH6 in MSigDB transcription factor motif sets, through Pathway Commons

MYH6 has its expression controlled by CDC5L; GATA1; HAND1; MAZ; MEF2A; PITX2; RXRB; SMAD1; TCF3; TEAD1.